Organism: Homo sapiens
Source: DoRothEA, low-confidence levels D and E
Confidence scale: A (highest, curated) to E (lowest, predicted from motifs or co-expression)

Confidence E, negative mode of regulation (459):
AAR2, ABHD17B, ABHD17C, ABHD5, ACAT1, ACOT2, ACOX1, ACSL1, ACVR1B, ADAM8, ADGRE3, ADGRG3, ADH5, ADIPOR1, AFDN, AGTPBP1, ALAS2, ALOX12, AMPD2, ANGPTL3, ANKRD37, AOAH, APOBEC3A, AQP9, AREG,
ARF6, ARFIP2, ARG1, ARHGAP26, ARHGAP9, ARK2N, ARL4C, ARL5B, ARLN, ARRB2, ARRDC3, ATAD2B, ATF3, ATG9B, ATP11B, ATP6V1C2, ATXN7, B3GNT5, B3GNT8, B4GALT3, B4GALT4, BAG3, BAIAP2L1, BASP1, BAZ1A,
BCL10, BCL2A1, BMP2, BTG1, C12orf56, C22orf39, C2CD2L, C5AR1, C5orf58, C8orf33, C9orf72, CA13, CAPZA1, CCDC51, CCDC71, CCL20, CCNK, CCNL1, CD300A, CD7, CD99L2, CDA, CDC42SE1, CDHR2, CDK17,
CDKN1A, CEACAM1, CEACAM3, CEACAM8, CES2, CHAC1, CHIC2, CHORDC1, CLEC2B, CLEC4D, CLK3, CMTM2, CNOT9, COPS7A, COXFA4L3, CPEB4, CRCT1, CRISP3, CRYBG2, CSF3R, CSNK1E, CST7, CSTB, CTNND1, CXCL3,
CXCL8, CXCR1, CXCR2, CXCR4, CYP2C18, CYP3A5, CYP4F3, CYRIB, CYSRT1, CYTH1, CYTIP, DBF4, DCUN1D3, DDIT3, DDX47, DEDD2, DEFA3, DENND2C, DGKA, DHX34, DNAH17, DNAJA4, DNAJB1, DNAJB4, DNAJB6,
DNAJC30, DTX2, DUSP2, DUSP5, ECM1, EDEM1, EDN2, EEF1AKMT1, EHD2, EIF4A1, ELF3, ELL, EMP1, EREG, ERO1A, ETNK1, ETS2, F5, FAM25A, FAM53C, FBXL13, FCAR, FCGR3B, FEM1C, FFAR2,
FLVCR1, FMNL1, FOSL2, FYB1, GALNT2, GAN, GATAD2B, GCH1, GK, GLA, GNA13, GPCPD1, GPD2, GPRC5A, GRHL1, GRPEL2, GTF2H5, GTPBP1, GTPBP2, H2AC6, H2BC11, H2BC18, H2BC5, H3-3B, H3C10,
HAL, HBA1, HBA2, HBB, HBD, HBEGF, HCAR2, HCAR3, HECA, HIF1A, HILPDA, HK2, HMOX1, HNRNPA3, HPS6, HSPA6, HSPE1, HTATSF1, IER3, IFI30, IFRD1, IFT22, IL18RAP, IL1RN, IL22RA1,
IL2RG, INAVA, IPMK, ISG20, ITGAX, ITPKC, ITPRIP, IVNS1ABP, JAK3, JMJD6, JSRP1, KATNBL1, KCNJ15, KCNK1, KDM5B, KDM7A, KIF21B, KIFBP, KTI12, LAMB3, LCP2, LDHAL6B, LILRB3, LIMK2, LIPH,
LIPN, LMO7, LPAR2, LRRC47, LRRFIP2, LSMEM1, MAFF, MAL, MALL, MAP3K9, MAP4K4, MAPK6, MAPKAP1, MARCHF5, MARK3, MATR3, MBOAT2, MBOAT7, MCL1, MCTP2, MEFV, MGAM, MIDEAS, MLKL, MMP25,
MOGAT3, MOSPD1, MPZL3, MRPS17, MRPS23, MYO1E, NAA25, NABP1, NAMPT, NDEL1, NDFIP2, NECAP1, NFE2, NFE2L2, NFIL3, NFKBID, NKRF, NOCT, NPC1, NTNG2, NUAK2, NUFIP2, NUP58, ODC1, OSBPL2,
OSM, OSTF1, OTUD1, OTULIN, OXSR1, P2RY2, PADI2, PADI4, PAG1, PARD6B, PATL1, PEBP1, PELI1, PFKFB3, PFKFB4, PGLYRP1, PGM3, PHLDA1, PI3, PIGA, PIM1, PIP4P1, PLAC8, PLAUR, PLBD1,
PLEKHA8, PLEKHM1, PLXNC1, PMAIP1, PNMA1, PNRC2, PORCN, PPARD, PPBP, PPP1R15A, PPP1R15B, PPP1R3B, PPP4R1, PRDM1, PROK2, PSKH1, PTBP3, PTEN, PTGS2, PTK6, PTP4A1, PTPN2, PTPRC, PTPRE, PTPRH,
PYGL, QPCT, R3HCC1, R3HDM4, RAB8B, RANBP9, RASGEF1B, RCOR1, REL, RELT, RGPD5, RGS18, RGS2, RHPN2, RIOK3, RIT1, RLF, RLIM, RMND5A, RND1, RNF114, RNF122, RNF149, RNF222, RNF24,
RNF39, RSRC2, RWDD2B, RYBP, S100A12, S100A8, S100P, SAMD9, SAT1, SCAF4, SDCBP2, SELL, SEMA4A, SENP5, SERPINB2, SERTAD2, SETD5, SINHCAF, SLC12A6, SLC16A3, SLC16A6, SLC20A1, SLC25A37, SLC26A8, SLC2A1,
SLC2A3, SLC30A7, SLC4A1, SLK, SMN1, SNAPC5, SORL1, SP100, SPINT1, SRGN, SRPK1, SRSF3, STRN, STX3, STX6, STXBP2, STYK1, TAF1D, TBC1D2, TCEAL9, TCP11L2, TEX261, TGIF1, TICAM1, TLE3,
TLR2, TMEM109, TMEM154, TMEM220, TMEM41B, TMEM71, TNFAIP3, TNFRSF10B, TNFRSF10C, TNFSF9, TOM1, TOR1AIP2, TRAF4, TRAF6, TREM1, TRIP10, TRPM6, TTC39B, TUT7, U2AF1, UBA6, UBAP1, UBC, UBE2B, UBE2D4,
UBE2V1, UGCG, UIMC1, UPP1, UROD, USP15, USP32, USP36, USP5, USP6NL, VDR, VMP1, VNN1, VNN2, VNN3P, WDFY1, WDR26, YBX3, YOD1, ZBTB21, ZBTB43, ZCCHC2, ZDHHC18, ZFAND2A, ZFAT,
ZFP36, ZNF121, ZNF267, ZNF275, ZNF331, ZNF460, ZNF689, ZNF747, ZSWIM6

Confidence E, positive mode of regulation (1):
TERT

Transcription factor: MXD1 (MAX dimerization protein 1)
